dantrolene
Homo sapiens, Probes & Drugs

Targets (11):
- ABCB11 (ATP binding cassette subfamily B member 11): biochemical pActivity 4.46
- ADORA1 (adenosine A1 receptor): biochemical pActivity 4.6
- BLM (BLM RecQ like helicase): biochemical pActivity 4.3
- CISD1 (CDGSH iron sulfur domain 1): biochemical pActivity 5.0
- FFP: biochemical pActivity 4.05
- FTL (ferritin light chain): biochemical pActivity 4.35
- LMNA (lamin A/C): biochemical pActivity 5.2
- MAPT (microtubule associated protein tau): biochemical pActivity 4.92
- PMP22 (peripheral myelin protein 22): biochemical pActivity 4.02
- RYR1 (ryanodine receptor 1): antagonist; drug target
- RYR3 (ryanodine receptor 3): antagonist
